congenital myasthenic syndrome 19
Rattus norvegicus, Alliance of Genome Resources disease annotations

A congenital myasthenic syndrome characterized by autosomal recessive inheritance of defects in the neuromuscular junction resulting in generalized muscle weakness, exercise intolerance, and respiratory insufficiency that has material basis in homozygous mutation in the COL13A1 gene on chromosome 10q22.

Identifier: DOID:0110673
Synonyms: CMS19; COL13A1-RELATED CONDITION
Parent terms: is a autosomal recessive disease; is a congenital myasthenic syndrome
Evidence codes: IEA electronic annotation

Associated genes (1):
- Col13a1 (collagen type XIII alpha 1 chain): implicated via orthology, IEA based on COL13A1 (Hsa), Col13a1 (Mmu)
